Methylcitrate cycle
Rattus norvegicus, PANTHER Pathway, Enrichment Map gene sets

Identifier: P02754
Note: members projected from human orthologs

Genes (2):
Aco1, Ireb2
